# normal growth on G418

Organism: Schizosaccharomyces pombe
Source: PomBase single-locus phenotype annotations

A phenotype in which vegetative cell population growth is normal (i.e. indistinguishable from wild type) in a medium containing G418.

Genes whose perturbation gives this phenotype (2):
- snR88 (ncRNA): snR88::kanR(nt-249) (disruption, Null, cell growth assay) PMID:17222800
- sty1 (mitogen-activated protein kinase Sty1): sty1delta (deletion, cell growth assay) PMID:25793410

Identifier: FYPO:0003721
Synonyms: normal cell population growth in presence of G418; normal cell population growth on G418; normal cell population growth on Geneticin; normal vegetative cell population growth on G418
Parent terms: is a normal vegetative cell population growth
